Organism: Homo sapiens
Source: Harmonizome dataset TISSUES Experimental Tissue Protein Expression Evidence Scores
Set type: tissue
Association: protein-tissue associations by integrating evidence from experimental studies
Measurement: association by data aggregation

Genes (67):
- RSPH1 (radial spoke head component 1)
- NPM1 (nucleophosmin 1)
- TOMM20 (translocase of outer mitochondrial membrane 20)
- FUS (FUS DNA/RNA binding protein)
- NUCLEOLIN (nucleolin multifunctional protein)
- QRICH1 (glutamine rich 1)
- CHAMP1 (chromosome alignment maintaining phosphoprotein 1)
- GCDH (glutaryl-CoA dehydrogenase)
- RAMAC (RNA guanine-7 methyltransferase activating subunit)
- MYO5B (myosin VB)
- PDZD9 (PDZ domain containing 9)
- MUC5B (mucin 5B, oligomeric mucus/gel-forming)
- PAX6 (paired box 6)
- HEXIM1 (HEXIM P-TEFb complex subunit 1)
- ALYREF (Aly/REF export factor)
- SCAF8 (SR-related CTD associated factor 8)
- PPP1R8 (protein phosphatase 1 regulatory subunit 8)
- ENAH (ENAH actin regulator)
- TRAP1 (TNF receptor associated protein 1)
- C1GALT1 (core 1 synthase, glycoprotein-N-acetylgalactosamine 3-beta-galactosyltransferase 1)
- GTF2I (general transcription factor IIi)
- ENKUR (enkurin, TRPC channel interacting protein)
- HSPA9 (heat shock protein family A (Hsp70) member 9)
- PPM1G (protein phosphatase, Mg2+/Mn2+ dependent 1G)
- SERBP1 (SERPINE1 mRNA binding protein 1)
- POLD1 (DNA polymerase delta 1, catalytic subunit)
- HNRNPA2B1 (heterogeneous nuclear ribonucleoprotein A2/B1)
- SF3A1 (splicing factor 3a subunit 1)
- RPL10 (ribosomal protein L10)
- CDK9 (cyclin dependent kinase 9)
- TENT4A (terminal nucleotidyltransferase 4A)
- AKAP1 (A-kinase anchoring protein 1)
- SRSF6 (serine and arginine rich splicing factor 6)
- SIX1 (SIX homeobox 1)
- ZNF518B (zinc finger protein 518B)
- MDM2 (MDM2 proto-oncogene)
- LMNA (lamin A/C)
- H3-3A (H3.3 histone A)
- HDAC2 (histone deacetylase 2)
- HNRNPC (heterogeneous nuclear ribonucleoprotein C)
- HNRNPK (heterogeneous nuclear ribonucleoprotein K)
- CKAP5 (cytoskeleton associated protein 5)
- CCDC181 (coiled-coil domain containing 181)
- KIAA0753 (KIAA0753)
- COPS5 (COP9 signalosome subunit 5)
- UBTF (upstream binding transcription factor)
- MAP7 (microtubule associated protein 7)
- GOLGB1 (golgin B1)
- HNRNPL (heterogeneous nuclear ribonucleoprotein L)
- NUDC (nuclear distribution C, dynein complex regulator)
- KRT5 (keratin 5)
- MRPS22 (mitochondrial ribosomal protein S22)
- NAE1 (NEDD8 activating enzyme E1 subunit 1)
- CFAP57 (cilia and flagella associated protein 57)
- SORD (sorbitol dehydrogenase)
- RAB7A (RAB7A, member RAS oncogene family)
- RBM8A (RNA binding motif protein 8A)
- HMGB1 (high mobility group box 1)
- TKT (transketolase)
- MT1A (metallothionein 1A)
- IFI16 (interferon gamma inducible protein 16)
- KARS1 (lysyl-tRNA synthetase 1)
- CMTM2 (CKLF like MARVEL transmembrane domain containing 2)
- MIA3 (MIA SH3 domain ER export factor 3)
- KRT19 (keratin 19)
- ME2 (malic enzyme 2)
- BACC1 (BPTF associated chromatin complex component 1)

Gene list: nasopharynx
The upper part of the throat behind the nose. An opening on each side of the nasopharynx leads into the ear. (BRENDA Tissue and Enzyme Source Ontology, BTO_0000662)
